Organism: Homo sapiens
Source: GenCC gene-disease validity submissions

Genes (1):
- TFE3 (transcription factor binding to IGHM enhancer 3): strong (x-linked, Labcorp Genetics (formerly Invitae)) PMID:30595499 PMID:31833172; strong (x-linked, PanelApp Australia) PMID:30595499 PMID:31833172; definitive (x-linked, G2P) PMID:1672758 PMID:30595499; supportive (x-linked, Orphanet) PMID:30595499 PMID:31833172

Disease: intellectual developmental disorder, X-linked, syndromic, with pigmentary mosaicism and coarse facies
Identifier: MONDO:0859080
